# polynucleotide 5'-phosphatase activity

Organism: Sus scrofa
Source: Gene Ontology annotations
Aspect: molecular function
Evidence codes: IBA biological aspect of ancestor; IEA electronic annotation

Catalysis of the reaction: a 5'-phosphopolynucleotide + H2O = a polynucleotide + phosphate.

Genes annotated directly (1):
- DUSP11 (dual specificity phosphatase 11): enables, IBA; IEA

Further genes annotated to more specific terms (1):
- RNGTT (RNA guanylyltransferase and 5'-phosphatase)

Identifier: GO:0004651
Parent terms: is a phosphatase activity
Child terms with annotated genes: mRNA 5'-triphosphate monophosphatase activity (1)
